Compound: DACTINOMYCIN
Species: Homo sapiens
Database: DSigDB
Evidence: approved drug, ChEMBL activity

Targets (14):
- ALOX15 (arachidonate 15-lipoxygenase): Potency 12589.3 nM
- APEX1 (apurinic/apyrimidinic endodeoxyribonuclease 1): Potency 12589.3 nM
- CYP1A2 (cytochrome P450 family 1 subfamily A member 2)
- CYP2D6 (cytochrome P450 family 2 subfamily D member 6 (gene/pseudogene))
- CYP3A4 (cytochrome P450 family 3 subfamily A member 4)
- EHMT2 (euchromatic histone lysine methyltransferase 2): Potency 11220.2 nM
- ESR1 (estrogen receptor 1): Potency 35.5 nM
- HTT (huntingtin): Potency 31.6 nM
- NR3C1 (nuclear receptor subfamily 3 group C member 1): Potency 112.2 nM; Potency 125.9 nM
- RECQL (RecQ like helicase): Potency 1412.5 nM; Potency 15848.9 nM; Potency 3548.1 nM
- RORC (RAR related orphan receptor C): Potency 26.6 nM
- RXRA (retinoid X receptor alpha): Potency 31.6 nM; Potency 14.1 nM
- THRB (thyroid hormone receptor beta): Potency 50.1 nM
- VDR (vitamin D receptor): Potency 44668.4 nM
